Organism: Homo sapiens
Source: Harmonizome dataset HMDB Metabolites of Enzymes
Set type: metabolite
Association: protein-metabolite associations by manual literature curation
Measurement: association by literature curation

Genes (34):
- CES1 (carboxylesterase 1)
- PNPLA4 (patatin like domain 4, phospholipase and triacylglycerol lipase)
- PLB1 (phospholipase B1)
- PNPLA3 (patatin like domain 3, 1-acylglycerol-3-phosphate O-acyltransferase)
- MGLL (monoglyceride lipase)
- CD36 (CD36 molecule (CD36 blood group))
- APOA1 (apolipoprotein A1)
- CPT1A (carnitine palmitoyltransferase 1A)
- APOA5 (apolipoprotein A5)
- LIPG (lipase G, endothelial type)
- CPT2 (carnitine palmitoyltransferase 2)
- PNLIPRP2 (pancreatic lipase related protein 2 (gene/pseudogene))
- MTTP (microsomal triglyceride transfer protein)
- APOA4 (apolipoprotein A4)
- CPT1B (carnitine palmitoyltransferase 1B)
- MOGAT1 (monoacylglycerol O-acyltransferase 1)
- LIPC (lipase C, hepatic type)
- APOC3 (apolipoprotein C3)
- LIPF (lipase F, gastric type)
- CEL (carboxyl ester lipase)
- SLC27A1 (solute carrier family 27 member 1)
- P4HB (prolyl 4-hydroxylase subunit beta)
- LIPA (lipase A, lysosomal acid type)
- APOB (apolipoprotein B)
- PNLIPRP1 (pancreatic lipase related protein 1)
- CETP (cholesteryl ester transfer protein)
- DGAT2 (diacylglycerol O-acyltransferase 2)
- MOGAT3 (monoacylglycerol O-acyltransferase 3)
- LIPE (lipase E, hormone sensitive type)
- APOE (apolipoprotein E)
- MOGAT2 (monoacylglycerol O-acyltransferase 2)
- PNLIP (pancreatic lipase)
- LPL (lipoprotein lipase)
- DGAT1 (diacylglycerol O-acyltransferase 1)

Gene set: TG(22:2(13Z,16Z)/24:0/20:4(8Z,11Z,14Z,17Z))
Link: http://www.hmdb.ca/metabolites/HMDB54406
